# Gastric parietal cells, Gut

Organism: Homo sapiens
Source: singleCellBase
Tissue: Gut

Markers, PMID 32060101 (1):
- CBLIF (cobalamin binding intrinsic factor)

Papers: Single-Cell Genomic Characterization Reveals the Cellular Reprogramming of the Gastric Tumor Microenvironment
